# cell-cell junction (GO:0005911)

Organism: Homo sapiens
Source: miEAA, GO Annotations indirect mature

microRNAs (1355):
hsa-miR-193b-5p, hsa-miR-6762-5p, hsa-miR-6859-5p, hsa-miR-6124, hsa-miR-423-5p, hsa-miR-4776-3p, hsa-miR-4441, hsa-miR-6873-5p, hsa-miR-125b-2-3p, hsa-miR-6792-5p, hsa-miR-320a-3p, hsa-miR-26b-5p, hsa-miR-3182, hsa-miR-492, hsa-miR-3672, hsa-miR-148a-3p, hsa-miR-4756-5p, hsa-miR-3975, hsa-miR-18a-5p, hsa-miR-145-5p, hsa-miR-4722-5p, hsa-miR-8062, hsa-miR-6731-5p, hsa-miR-6892-5p, hsa-miR-520c-5p,
hsa-miR-3666, hsa-miR-4708-3p, hsa-miR-4688, hsa-miR-8065, hsa-miR-369-3p, hsa-miR-3162-3p, hsa-miR-498-5p, hsa-miR-3180-5p, hsa-miR-29b-2-5p, hsa-miR-3135a, hsa-miR-8073, hsa-miR-324-3p, hsa-miR-190b-5p, hsa-miR-3202, hsa-miR-7977, hsa-miR-3146, hsa-miR-3689c, hsa-miR-5692a, hsa-miR-6501-5p, hsa-miR-7162-3p, hsa-miR-491-5p, hsa-miR-3972, hsa-miR-936, hsa-miR-519c-3p, hsa-miR-125a-5p,
hsa-miR-6807-5p, hsa-miR-597-5p, hsa-miR-511-3p, hsa-miR-595, hsa-miR-4650-3p, hsa-miR-3688-5p, hsa-miR-4762-3p, hsa-miR-4327, hsa-miR-1224-5p, hsa-miR-4422, hsa-miR-342-5p, hsa-miR-3130-5p, hsa-miR-548ae-3p, hsa-miR-378f, hsa-miR-3675-5p, hsa-miR-552-5p, hsa-miR-548av-5p, hsa-miR-4804-3p, hsa-miR-6818-5p, hsa-miR-4638-3p, hsa-miR-32-5p, hsa-miR-6513-5p, hsa-miR-4662b, hsa-miR-301a-3p, hsa-miR-4789-5p,
hsa-miR-5787, hsa-miR-139-5p, hsa-miR-1587, hsa-miR-4498, hsa-miR-186-3p, hsa-miR-451b, hsa-miR-3924, hsa-miR-548a-5p, hsa-miR-3671, hsa-miR-6833-5p, hsa-miR-6787-5p, hsa-miR-608, hsa-miR-539-5p, hsa-miR-4720-5p, hsa-miR-4643, hsa-miR-4793-5p, hsa-miR-6089, hsa-let-7g-3p, hsa-miR-582-3p, hsa-miR-6086, hsa-miR-1247-3p, hsa-miR-3652, hsa-miR-6849-5p, hsa-miR-3074-3p, hsa-miR-4324,
hsa-miR-6776-5p, hsa-miR-505-3p, hsa-miR-5581-5p, hsa-miR-31-5p, hsa-miR-185-5p, hsa-miR-4478, hsa-miR-6869-5p, hsa-miR-6802-3p, hsa-miR-889-3p, hsa-miR-3611, hsa-miR-301b-5p, hsa-miR-4494, hsa-miR-27b-5p, hsa-miR-194-5p, hsa-miR-507, hsa-miR-10b-5p, hsa-miR-668-3p, hsa-miR-129-1-3p, hsa-miR-33b-5p, hsa-miR-32-3p, hsa-miR-335-5p, hsa-miR-4446-3p, hsa-miR-411-3p, hsa-miR-1185-5p, hsa-miR-3650,
hsa-miR-1258, hsa-miR-6790-3p, hsa-miR-6809-5p, hsa-miR-519b-5p, hsa-miR-5187-3p, hsa-miR-6876-5p, hsa-miR-548au-5p, hsa-miR-2278, hsa-miR-4653-3p, hsa-miR-4289, hsa-miR-2116-3p, hsa-miR-4698, hsa-miR-5006-3p, hsa-miR-6819-5p, hsa-miR-548ap-3p, hsa-miR-23c, hsa-miR-499a-3p, hsa-miR-525-5p, hsa-miR-18a-3p, hsa-miR-29c-3p, hsa-miR-6511b-5p, hsa-miR-583, hsa-miR-31-3p, hsa-miR-513a-3p, hsa-miR-6880-5p,
hsa-miR-1185-1-3p, hsa-miR-6750-5p, hsa-miR-1283, hsa-miR-153-5p, hsa-miR-5586-3p, hsa-miR-548n, hsa-miR-4681, hsa-miR-92b-3p, hsa-miR-875-3p, hsa-miR-4475, hsa-miR-1324, hsa-miR-6860, hsa-miR-6882-3p, hsa-miR-4503, hsa-miR-7154-3p, hsa-miR-3132, hsa-miR-5089-5p, hsa-miR-6855-5p, hsa-miR-548u, hsa-miR-98-5p, hsa-miR-561-3p, hsa-miR-2861, hsa-miR-4328, hsa-miR-550b-3p, hsa-miR-4791,
hsa-miR-378b, hsa-miR-8076, hsa-miR-6512-5p, hsa-miR-500a-5p, hsa-miR-215-5p, hsa-miR-4260, hsa-miR-3161, hsa-miR-10a-3p, hsa-miR-3144-3p, hsa-miR-543, hsa-miR-921, hsa-miR-6782-3p, hsa-miR-4703-3p, hsa-miR-205-3p, hsa-miR-4695-5p, hsa-miR-4259, hsa-miR-3680-3p, hsa-miR-1468-3p, hsa-miR-3606-3p, hsa-miR-587, hsa-miR-149-3p, hsa-miR-922, hsa-miR-4710, hsa-miR-2110, hsa-miR-17-3p,
hsa-miR-6864-3p, hsa-miR-30d-5p, hsa-miR-519b-3p, hsa-miR-138-5p, hsa-miR-6796-5p, hsa-miR-6747-5p, hsa-miR-3116, hsa-miR-20b-5p, hsa-miR-6759-3p, hsa-miR-4741, hsa-miR-5007-5p, hsa-miR-4755-5p, hsa-miR-4275, hsa-miR-218-1-3p, hsa-miR-99b-3p, hsa-miR-23a-5p, hsa-miR-1909-3p, hsa-miR-3692-5p, hsa-miR-298, hsa-miR-20a-5p, hsa-miR-4432, hsa-miR-1200, hsa-miR-33a-5p, hsa-miR-27a-5p, hsa-miR-4435,
hsa-miR-345-3p, hsa-miR-548d-5p, hsa-miR-3178, hsa-miR-607, hsa-miR-3144-5p, hsa-miR-4524a-5p, hsa-miR-6747-3p, hsa-miR-4306, hsa-miR-944, hsa-miR-192-5p, hsa-miR-6079, hsa-miR-126-3p, hsa-miR-3158-3p, hsa-miR-1277-5p, hsa-miR-4525, hsa-miR-198, hsa-miR-577, hsa-miR-383-5p, hsa-miR-205-5p, hsa-miR-6816-5p, hsa-miR-4753-5p, hsa-miR-302a-5p, hsa-miR-6894-5p, hsa-miR-7106-3p, hsa-miR-6838-5p,
hsa-miR-4641, hsa-miR-4293, hsa-let-7a-2-3p, hsa-miR-6828-3p, hsa-miR-496, hsa-miR-939-5p, hsa-miR-6891-5p, hsa-miR-382-3p, hsa-miR-4534, hsa-miR-184, hsa-miR-1246, hsa-miR-137-3p, hsa-miR-6805-5p, hsa-miR-1343-3p, hsa-miR-450b-5p, hsa-miR-219b-3p, hsa-miR-6748-3p, hsa-miR-1307-3p, hsa-miR-590-5p, hsa-miR-3158-5p, hsa-miR-181b-3p, hsa-miR-548aa, hsa-miR-96-3p, hsa-miR-8079, hsa-miR-6511b-3p,
hsa-miR-488-3p, hsa-miR-4691-3p, hsa-miR-548at-5p, hsa-miR-4739, hsa-let-7b-5p, hsa-miR-873-5p, hsa-miR-548h-3p, hsa-let-7a-3p, hsa-miR-127-5p, hsa-miR-520f-3p, hsa-miR-4423-5p, hsa-miR-5579-5p, hsa-miR-486-5p, hsa-miR-181a-5p, hsa-miR-1255a, hsa-miR-6813-5p, hsa-miR-7152-3p, hsa-miR-660-3p, hsa-miR-4318, hsa-miR-520b-3p, hsa-miR-9-3p, hsa-miR-636, hsa-miR-6758-5p, hsa-miR-374b-3p, hsa-miR-4749-5p,
hsa-miR-5692b, hsa-miR-98-3p, hsa-miR-4464, hsa-miR-522-5p, hsa-miR-3973, hsa-miR-6767-3p, hsa-miR-4517, hsa-miR-3135b, hsa-miR-627-3p, hsa-miR-891a-3p, hsa-miR-3612, hsa-miR-5685, hsa-miR-3196, hsa-miR-4765, hsa-miR-6843-3p, hsa-miR-6832-5p, hsa-miR-518b, hsa-miR-6829-3p, hsa-miR-4731-5p, hsa-miR-526b-3p, hsa-miR-4290, hsa-miR-5695, hsa-miR-30d-3p, hsa-miR-302d-3p, hsa-miR-7161-5p,
hsa-miR-616-5p, hsa-miR-6836-5p, hsa-miR-424-5p, hsa-miR-8081, hsa-miR-1321, hsa-miR-1179, hsa-miR-885-5p, hsa-miR-7846-3p, hsa-miR-1264, hsa-miR-4701-5p, hsa-miR-935, hsa-miR-3910, hsa-miR-500a-3p, hsa-miR-6819-3p, hsa-miR-1255b-2-3p, hsa-miR-5192, hsa-miR-4282, hsa-miR-3187-3p, hsa-miR-504-3p, hsa-miR-340-5p, hsa-miR-3667-3p, hsa-miR-6837-5p, hsa-miR-1303, hsa-miR-25-3p, hsa-miR-548o-3p,
hsa-miR-4474-3p, hsa-miR-1301-5p, hsa-miR-548ap-5p, hsa-miR-6730-3p, hsa-miR-6752-3p, hsa-miR-3155a, hsa-miR-744-5p, hsa-miR-6839-3p, hsa-miR-626, hsa-miR-4732-5p, hsa-miR-143-5p, hsa-miR-7703, hsa-miR-4428, hsa-miR-4537, hsa-miR-3681-3p, hsa-miR-107, hsa-miR-15b-5p, hsa-miR-4689, hsa-miR-6744-5p, hsa-miR-6861-5p, hsa-miR-106a-3p, hsa-miR-3912-3p, hsa-miR-6849-3p, hsa-miR-520e-3p, hsa-miR-513c-3p,
hsa-miR-222-5p, hsa-miR-6794-5p, hsa-let-7a-5p, hsa-miR-544a, hsa-miR-4668-5p, hsa-miR-4716-3p, hsa-miR-4283, hsa-miR-522-3p, hsa-miR-106b-5p, hsa-miR-649, hsa-miR-4429, hsa-miR-452-3p, hsa-miR-34c-3p, hsa-miR-548t-3p, hsa-miR-381-3p, hsa-miR-518d-5p, hsa-miR-760, hsa-miR-659-3p, hsa-miR-4639-3p, hsa-miR-4684-3p, hsa-miR-195-3p, hsa-miR-4305, hsa-miR-2115-5p, hsa-miR-340-3p, hsa-miR-3919,
hsa-miR-1295a, hsa-miR-4295, hsa-miR-532-3p, hsa-miR-3194-3p, hsa-miR-567, hsa-miR-378d, hsa-miR-4266, hsa-miR-190a-5p, hsa-miR-548l, hsa-miR-196a-5p, hsa-miR-221-3p, hsa-miR-4320, hsa-miR-6845-5p, hsa-miR-526b-5p, hsa-miR-181b-2-3p, hsa-miR-4802-3p, hsa-miR-96-5p, hsa-miR-412-3p, hsa-miR-4519, hsa-miR-9-5p, hsa-miR-4311, hsa-miR-320c, hsa-miR-556-3p, hsa-miR-3174, hsa-miR-523-5p,
hsa-miR-4713-5p, hsa-miR-513b-5p, hsa-miR-30a-3p, hsa-miR-19b-3p, hsa-miR-1261, hsa-miR-432-3p, hsa-miR-570-3p, hsa-miR-148b-3p, hsa-miR-374b-5p, hsa-miR-548aq-3p, hsa-miR-27a-3p, hsa-miR-665, hsa-miR-3913-5p, hsa-miR-6715b-5p, hsa-miR-4736, hsa-miR-3187-5p, hsa-miR-4314, hsa-miR-6778-3p, hsa-miR-6511a-5p, hsa-miR-3180, hsa-miR-605-3p, hsa-miR-3127-3p, hsa-miR-6756-5p, hsa-miR-6737-5p, hsa-miR-223-3p,
hsa-miR-6814-5p, hsa-miR-28-5p, hsa-miR-887-5p, hsa-miR-6516-5p, hsa-miR-7847-3p, hsa-miR-4251, hsa-miR-183-5p, hsa-miR-196b-5p, hsa-miR-132-3p, hsa-miR-5579-3p, hsa-miR-4524b-5p, hsa-miR-574-3p, hsa-miR-1287-3p, hsa-miR-4661-5p, hsa-miR-4313, hsa-miR-296-5p, hsa-miR-129-2-3p, hsa-miR-34b-3p, hsa-miR-34b-5p, hsa-miR-4477a, hsa-miR-4484, hsa-miR-346, hsa-miR-6779-5p, hsa-miR-6828-5p, hsa-miR-1275,
hsa-miR-548ae-5p, hsa-let-7b-3p, hsa-miR-520f-5p, hsa-miR-216b-3p, hsa-miR-4495, hsa-miR-4761-5p, hsa-miR-6856-5p, hsa-miR-372-5p, hsa-miR-3133, hsa-miR-125b-5p, hsa-let-7e-5p, hsa-miR-939-3p, hsa-miR-4307, hsa-miR-548ak, hsa-miR-3170, hsa-miR-8068, hsa-miR-2276-5p, hsa-miR-4780, hsa-miR-525-3p, hsa-miR-512-5p, hsa-miR-377-5p, hsa-miR-502-3p, hsa-miR-4443, hsa-miR-6132, hsa-miR-335-3p,
hsa-miR-6831-5p, hsa-miR-506-3p, hsa-miR-18b-5p, hsa-miR-520h, hsa-miR-29a-3p, hsa-miR-320d, hsa-miR-377-3p, hsa-miR-450a-1-3p, hsa-miR-203b-3p, hsa-miR-422a, hsa-miR-497-3p, hsa-miR-6887-3p, hsa-miR-4632-5p, hsa-miR-4265, hsa-miR-6754-5p, hsa-miR-373-3p, hsa-miR-4261, hsa-miR-3188, hsa-miR-520d-5p, hsa-miR-7856-5p, hsa-miR-92a-2-5p, hsa-miR-30c-5p, hsa-miR-766-5p, hsa-miR-4257, hsa-miR-1180-3p,
hsa-miR-16-5p, hsa-miR-548o-5p, hsa-miR-4696, hsa-miR-3646, hsa-miR-3175, hsa-miR-302a-3p, hsa-miR-4271, hsa-miR-6772-5p, hsa-miR-3978, hsa-miR-5698, hsa-miR-4798-3p, hsa-miR-6808-5p, hsa-miR-330-3p, hsa-miR-3916, hsa-miR-892a, hsa-miR-3692-3p, hsa-miR-30e-3p, hsa-miR-6803-5p, hsa-miR-5689, hsa-miR-6768-5p, hsa-miR-130b-3p, hsa-miR-4804-5p, hsa-miR-4664-5p, hsa-miR-6872-3p, hsa-miR-624-3p,
hsa-miR-6083, hsa-miR-4690-3p, hsa-miR-3190-3p, hsa-miR-4742-5p, hsa-miR-136-5p, hsa-miR-6510-3p, hsa-miR-197-5p, hsa-miR-17-5p, hsa-miR-3677-5p, hsa-miR-512-3p, hsa-miR-1296-3p, hsa-miR-214-3p, hsa-miR-625-3p, hsa-miR-4799-5p, hsa-miR-378a-3p, hsa-miR-4777-5p, hsa-miR-4748, hsa-miR-6780b-5p, hsa-miR-4491, hsa-miR-545-3p, hsa-miR-455-3p, hsa-miR-30c-2-3p, hsa-miR-548b-3p, hsa-miR-7-5p, hsa-miR-4463,
hsa-miR-548m, hsa-miR-486-3p, hsa-miR-3160-3p, hsa-miR-499b-3p, hsa-miR-7843-5p, hsa-miR-208b-5p, hsa-miR-3621, hsa-miR-644a, hsa-miR-181c-5p, hsa-miR-4789-3p, hsa-miR-1226-3p, hsa-miR-4533, hsa-miR-4490, hsa-miR-2276-3p, hsa-miR-200c-3p, hsa-miR-4707-5p, hsa-miR-4694-3p, hsa-miR-4489, hsa-miR-548ay-5p, hsa-miR-181b-5p, hsa-miR-122b-5p, hsa-miR-1253, hsa-miR-145-3p, hsa-miR-6877-3p, hsa-miR-4755-3p,
hsa-miR-19a-3p, hsa-miR-576-3p, hsa-miR-3145-3p, hsa-miR-134-5p, hsa-miR-5702, hsa-miR-367-5p, hsa-miR-8063, hsa-miR-642b-3p, hsa-miR-7155-5p, hsa-let-7f-2-3p, hsa-miR-5688, hsa-miR-6846-3p, hsa-miR-3180-3p, hsa-miR-4433a-3p, hsa-miR-4746-3p, hsa-miR-212-3p, hsa-miR-4642, hsa-miR-103a-3p, hsa-miR-330-5p, hsa-miR-875-5p, hsa-miR-3691-3p, hsa-miR-4709-5p, hsa-miR-4438, hsa-miR-4692, hsa-miR-759,
hsa-miR-520g-3p, hsa-miR-15a-3p, hsa-miR-378g, hsa-miR-3606-5p, hsa-miR-4720-3p, hsa-miR-489-5p, hsa-miR-4274, hsa-miR-6793-3p, hsa-miR-150-5p, hsa-miR-4284, hsa-miR-182-5p, hsa-miR-4269, hsa-miR-5189-3p, hsa-miR-4316, hsa-miR-224-3p, hsa-miR-2355-5p, hsa-miR-3121-3p, hsa-miR-4787-5p, hsa-miR-6738-3p, hsa-miR-483-3p, hsa-miR-2467-5p, hsa-miR-6730-5p, hsa-miR-448, hsa-miR-548z, hsa-miR-1-3p,
hsa-miR-548ah-3p, hsa-miR-6735-5p, hsa-miR-5010-5p, hsa-miR-4255, hsa-miR-6731-3p, hsa-miR-6756-3p, hsa-miR-324-5p, hsa-miR-3689a-3p, hsa-miR-6848-3p, hsa-miR-766-3p, hsa-miR-3163, hsa-miR-99b-5p, hsa-miR-141-3p, hsa-miR-3654, hsa-miR-5011-5p, hsa-miR-376a-2-5p, hsa-miR-125a-3p, hsa-miR-7161-3p, hsa-miR-5195-3p, hsa-miR-3124-3p, hsa-miR-200b-3p, hsa-miR-6812-5p, hsa-miR-4649-3p, hsa-miR-5692c, hsa-miR-1185-2-3p,
hsa-miR-615-3p, hsa-miR-155-5p, hsa-miR-6784-3p, hsa-miR-1910-3p, hsa-miR-3176, hsa-miR-7851-3p, hsa-miR-449a, hsa-miR-6775-3p, hsa-let-7f-5p, hsa-miR-4322, hsa-miR-621, hsa-miR-3929, hsa-miR-150-3p, hsa-miR-612, hsa-miR-599, hsa-miR-3620-5p, hsa-miR-6854-3p, hsa-miR-4479, hsa-miR-6742-5p, hsa-miR-524-5p, hsa-miR-4469, hsa-miR-149-5p, hsa-miR-221-5p, hsa-miR-23b-5p, hsa-miR-8071,
hsa-miR-4667-3p, hsa-miR-3663-3p, hsa-miR-183-3p, hsa-miR-6081, hsa-miR-130a-3p, hsa-miR-548x-3p, hsa-miR-1255b-5p, hsa-miR-29b-3p, hsa-miR-765, hsa-miR-548az-5p, hsa-miR-671-5p, hsa-miR-6867-3p, hsa-miR-3609, hsa-miR-8485, hsa-miR-4774-5p, hsa-miR-429, hsa-miR-143-3p, hsa-miR-139-3p, hsa-miR-4516, hsa-miR-1912-3p, hsa-miR-6504-5p, hsa-miR-6721-5p, hsa-miR-4505, hsa-miR-3913-3p, hsa-miR-4454,
hsa-miR-204-5p, hsa-miR-129-5p, hsa-miR-558, hsa-miR-376a-5p, hsa-miR-6867-5p, hsa-miR-4768-3p, hsa-miR-6822-5p, hsa-miR-6746-3p, hsa-miR-874-5p, hsa-miR-302e, hsa-miR-4797-5p, hsa-miR-1297, hsa-miR-6885-3p, hsa-miR-338-3p, hsa-miR-1306-5p, hsa-miR-4448, hsa-miR-3663-5p, hsa-miR-5589-3p, hsa-miR-4724-3p, hsa-miR-6743-5p, hsa-miR-216b-5p, hsa-miR-6804-5p, hsa-miR-548j-5p, hsa-miR-296-3p, hsa-miR-23a-3p,
hsa-miR-3173-5p, hsa-miR-3165, hsa-miR-30e-5p, hsa-miR-376c-3p, hsa-miR-937-5p, hsa-miR-4297, hsa-miR-4693-5p, hsa-miR-7706, hsa-miR-588, hsa-miR-5572, hsa-miR-6748-5p, hsa-miR-362-3p, hsa-miR-6882-5p, hsa-miR-7150, hsa-miR-345-5p, hsa-miR-7111-5p, hsa-miR-93-3p, hsa-miR-361-3p, hsa-miR-4465, hsa-miR-2392, hsa-miR-651-5p, hsa-miR-211-5p, hsa-miR-6893-5p, hsa-miR-629-3p, hsa-miR-4644,
hsa-let-7i-5p, hsa-miR-6798-5p, hsa-miR-4760-3p, hsa-miR-133a-3p, hsa-miR-4262, hsa-miR-6780a-5p, hsa-miR-3141, hsa-miR-4684-5p, hsa-miR-3688-3p, hsa-miR-497-5p, hsa-miR-196b-3p, hsa-miR-4325, hsa-miR-1291, hsa-miR-6877-5p, hsa-miR-5580-5p, hsa-miR-4446-5p, hsa-miR-6755-5p, hsa-miR-1243, hsa-miR-7106-5p, hsa-miR-548ab, hsa-miR-8057, hsa-miR-6799-5p, hsa-miR-548w, hsa-miR-326, hsa-miR-331-3p,
hsa-miR-548j-3p, hsa-miR-23b-3p, hsa-miR-133a-5p, hsa-miR-8085, hsa-miR-371a-5p, hsa-miR-4632-3p, hsa-miR-664a-5p, hsa-miR-6510-5p, hsa-miR-454-3p, hsa-miR-494-3p, hsa-miR-106a-5p, hsa-miR-6883-5p, hsa-miR-301a-5p, hsa-miR-574-5p, hsa-miR-3139, hsa-miR-141-5p, hsa-miR-5001-5p, hsa-miR-181d-5p, hsa-miR-6821-3p, hsa-miR-6764-5p, hsa-miR-744-3p, hsa-miR-128-2-5p, hsa-miR-26a-5p, hsa-miR-1273h-3p, hsa-miR-3194-5p,
hsa-miR-128-1-5p, hsa-miR-5681a, hsa-miR-191-3p, hsa-miR-663b, hsa-miR-4496, hsa-miR-4744, hsa-miR-1908-5p, hsa-miR-361-5p, hsa-miR-7158-3p, hsa-miR-4647, hsa-miR-223-5p, hsa-miR-663a, hsa-miR-642b-5p, hsa-miR-6751-5p, hsa-miR-769-3p, hsa-miR-652-5p, hsa-miR-651-3p, hsa-miR-6742-3p, hsa-miR-518f-5p, hsa-miR-874-3p, hsa-miR-3122, hsa-miR-764, hsa-miR-4763-3p, hsa-miR-6809-3p, hsa-miR-5690,
hsa-miR-6813-3p, hsa-miR-6768-3p, hsa-miR-7113-5p, hsa-miR-559, hsa-let-7c-5p, hsa-miR-4279, hsa-miR-216a-3p, hsa-miR-329-3p, hsa-miR-34a-5p, hsa-miR-6858-5p, hsa-miR-301b-3p, hsa-miR-6499-3p, hsa-miR-7850-5p, hsa-miR-5693, hsa-miR-876-3p, hsa-miR-411-5p, hsa-miR-1252-3p, hsa-miR-300, hsa-miR-30c-1-3p, hsa-miR-518f-3p, hsa-miR-30b-5p, hsa-miR-219a-1-3p, hsa-miR-2113, hsa-miR-4771, hsa-miR-8055,
hsa-miR-3618, hsa-miR-519e-5p, hsa-miR-4291, hsa-miR-761, hsa-miR-4420, hsa-miR-3679-5p, hsa-miR-520g-5p, hsa-miR-8084, hsa-miR-5196-5p, hsa-miR-329-5p, hsa-miR-302d-5p, hsa-miR-8064, hsa-miR-548c-3p, hsa-miR-548as-5p, hsa-miR-4786-5p, hsa-miR-548ah-5p, hsa-miR-199a-5p, hsa-miR-4531, hsa-miR-4434, hsa-miR-6884-5p, hsa-miR-4509, hsa-miR-4486, hsa-miR-1267, hsa-miR-4652-5p, hsa-miR-379-3p,
hsa-miR-548aj-3p, hsa-miR-519c-5p, hsa-miR-1343-5p, hsa-miR-3928-3p, hsa-miR-4433a-5p, hsa-miR-548i, hsa-miR-4770, hsa-miR-605-5p, hsa-miR-6847-5p, hsa-miR-6848-5p, hsa-miR-1236-3p, hsa-miR-378h, hsa-miR-5001-3p, hsa-miR-3617-3p, hsa-miR-30b-3p, hsa-miR-1202, hsa-miR-4678, hsa-miR-4772-5p, hsa-miR-8082, hsa-miR-3925-5p, hsa-miR-940, hsa-miR-6785-5p, hsa-miR-519a-5p, hsa-miR-1295b-5p, hsa-miR-6838-3p,
hsa-miR-378a-5p, hsa-miR-6883-3p, hsa-miR-548aq-5p, hsa-miR-4717-5p, hsa-miR-3123, hsa-miR-1244, hsa-miR-6788-5p, hsa-miR-380-3p, hsa-miR-4481, hsa-miR-541-5p, hsa-miR-4729, hsa-miR-548e-5p, hsa-miR-4665-5p, hsa-miR-7976, hsa-miR-650, hsa-miR-524-3p, hsa-miR-4672, hsa-miR-383-3p, hsa-miR-515-5p, hsa-miR-6502-5p, hsa-miR-449b-5p, hsa-miR-4728-5p, hsa-miR-93-5p, hsa-miR-877-5p, hsa-miR-222-3p,
hsa-miR-548b-5p, hsa-miR-3680-5p, hsa-miR-4723-5p, hsa-miR-4745-5p, hsa-miR-302c-5p, hsa-miR-3151-5p, hsa-miR-185-3p, hsa-miR-1915-5p, hsa-miR-9500, hsa-miR-1227-5p, hsa-miR-1285-3p, hsa-miR-3125, hsa-miR-597-3p, hsa-miR-370-3p, hsa-miR-3148, hsa-miR-548an, hsa-miR-3065-3p, hsa-miR-378c, hsa-miR-4524b-3p, hsa-miR-4646-3p, hsa-miR-493-3p, hsa-miR-548t-5p, hsa-miR-5697, hsa-miR-22-3p, hsa-miR-6760-3p,
hsa-miR-192-3p, hsa-miR-548d-3p, hsa-miR-4426, hsa-miR-124-3p, hsa-miR-4280, hsa-miR-6088, hsa-miR-152-3p, hsa-let-7f-1-3p, hsa-miR-4472, hsa-miR-557, hsa-miR-589-3p, hsa-miR-3681-5p, hsa-miR-1245a, hsa-miR-589-5p, hsa-miR-6852-5p, hsa-miR-4476, hsa-miR-4638-5p, hsa-miR-1305, hsa-miR-4430, hsa-miR-7854-3p, hsa-miR-3150b-3p, hsa-miR-3184-5p, hsa-miR-6863, hsa-miR-6511a-3p, hsa-miR-1182,
hsa-miR-367-3p, hsa-miR-4270, hsa-miR-3944-5p, hsa-miR-4724-5p, hsa-miR-4705, hsa-miR-5589-5p, hsa-miR-4656, hsa-miR-302f, hsa-miR-6801-5p, hsa-miR-3908, hsa-miR-7849-3p, hsa-miR-4436b-3p, hsa-miR-146b-5p, hsa-miR-551b-5p, hsa-miR-197-3p, hsa-miR-8054, hsa-miR-4779, hsa-miR-548k, hsa-miR-3918, hsa-miR-378i, hsa-miR-373-5p, hsa-miR-3620-3p, hsa-miR-6835-3p, hsa-miR-7108-5p, hsa-miR-5707,
hsa-miR-548h-5p, hsa-miR-2467-3p, hsa-miR-3143, hsa-miR-520c-3p, hsa-miR-6077, hsa-miR-302b-3p, hsa-miR-4640-3p, hsa-miR-646, hsa-miR-3678-5p, hsa-miR-6502-3p, hsa-miR-544b, hsa-miR-548bb-3p, hsa-miR-6836-3p, hsa-miR-4264, hsa-miR-3934-5p, hsa-miR-5002-5p, hsa-miR-375-3p, hsa-miR-3714, hsa-miR-378e, hsa-miR-3926, hsa-miR-5010-3p, hsa-miR-4725-3p, hsa-miR-6085, hsa-miR-6862-3p, hsa-miR-4775,
hsa-miR-4512, hsa-miR-520d-3p, hsa-miR-548bb-5p, hsa-miR-1229-3p, hsa-miR-6771-3p, hsa-miR-6868-3p, hsa-miR-3691-5p, hsa-miR-4685-5p, hsa-miR-6878-5p, hsa-miR-3166, hsa-miR-4706, hsa-miR-7158-5p, hsa-miR-520a-5p, hsa-miR-4487, hsa-miR-21-5p, hsa-miR-203a-3p, hsa-miR-6501-3p, hsa-miR-708-5p, hsa-miR-224-5p, hsa-miR-320b, hsa-miR-4492, hsa-miR-6516-3p, hsa-miR-331-5p, hsa-miR-1827, hsa-miR-342-3p,
hsa-miR-4425, hsa-miR-3156-5p, hsa-miR-6840-3p, hsa-miR-3977, hsa-miR-128-3p, hsa-miR-5585-5p, hsa-miR-7-2-3p, hsa-miR-4296, hsa-let-7g-5p, hsa-miR-501-5p, hsa-miR-619-5p, hsa-miR-302b-5p, hsa-miR-4675, hsa-miR-1286, hsa-miR-520a-3p, hsa-miR-3119, hsa-miR-7852-3p, hsa-miR-6757-3p, hsa-miR-642a-5p, hsa-miR-4785, hsa-miR-762, hsa-miR-517-5p, hsa-miR-6073, hsa-miR-302c-3p, hsa-miR-658,
hsa-miR-1273h-5p, hsa-miR-5189-5p, hsa-miR-3664-5p, hsa-miR-484, hsa-miR-3201, hsa-miR-7160-5p, hsa-miR-3662, hsa-miR-1207-5p, hsa-miR-6134, hsa-miR-485-5p, hsa-miR-133b, hsa-miR-3154, hsa-miR-6799-3p, hsa-miR-5584-5p, hsa-miR-548y, hsa-miR-6794-3p, hsa-miR-3145-5p, hsa-miR-200a-5p, hsa-miR-1236-5p, hsa-miR-6827-3p, hsa-miR-548ad-5p, hsa-miR-371b-5p, hsa-miR-299-3p, hsa-miR-3613-3p, hsa-miR-372-3p,
hsa-miR-323a-5p, hsa-miR-519d-3p, hsa-miR-6506-5p, hsa-miR-130b-5p, hsa-miR-409-3p, hsa-miR-182-3p, hsa-miR-548am-5p, hsa-miR-4447, hsa-miR-519a-3p, hsa-miR-7151-3p, hsa-miR-3675-3p, hsa-miR-656-5p, hsa-miR-5680, hsa-miR-4700-3p, hsa-miR-6504-3p, hsa-miR-652-3p, hsa-miR-508-5p, hsa-miR-140-3p, hsa-miR-526a-5p, hsa-miR-144-3p, hsa-miR-6825-5p, hsa-miR-4673, hsa-miR-4709-3p, hsa-miR-4456, hsa-miR-5703,
hsa-miR-4319, hsa-miR-545-5p, hsa-miR-1234-3p, hsa-miR-6507-3p, hsa-miR-3155b, hsa-miR-3189-3p, hsa-miR-3674, hsa-miR-503-5p, hsa-miR-423-3p, hsa-miR-297, hsa-miR-4671-3p, hsa-miR-6513-3p, hsa-miR-6842-3p, hsa-miR-186-5p, hsa-miR-100-5p, hsa-miR-4431, hsa-miR-5590-3p, hsa-miR-661, hsa-miR-190a-3p, hsa-miR-4707-3p, hsa-miR-130a-5p, hsa-miR-1228-5p, hsa-miR-5700, hsa-miR-6810-5p, hsa-miR-580-3p,
hsa-miR-1224-3p, hsa-miR-4786-3p, hsa-miR-1909-5p, hsa-miR-4794, hsa-miR-4666a-3p, hsa-miR-3976, hsa-miR-421, hsa-miR-4796-5p, hsa-miR-4433b-5p, hsa-miR-100-3p, hsa-miR-27b-3p, hsa-miR-640, hsa-miR-1323, hsa-miR-152-5p, hsa-miR-4756-3p, hsa-miR-4733-5p, hsa-miR-3149, hsa-miR-24-3p, hsa-miR-6071, hsa-miR-501-3p, hsa-miR-506-5p, hsa-miR-3185, hsa-miR-4657, hsa-miR-202-3p, hsa-miR-4772-3p,
hsa-miR-493-5p, hsa-miR-548s, hsa-miR-3658, hsa-miR-6131, hsa-miR-590-3p, hsa-miR-374a-5p, hsa-miR-5006-5p, hsa-miR-7-1-3p, hsa-miR-548au-3p, hsa-miR-603, hsa-miR-363-3p, hsa-miR-6507-5p, hsa-miR-6793-5p, hsa-miR-4796-3p, hsa-miR-92a-3p, hsa-miR-1265, hsa-let-7i-3p, hsa-miR-4482-5p, hsa-miR-6770-5p, hsa-miR-642a-3p, hsa-miR-101-3p, hsa-miR-3689b-3p, hsa-miR-4793-3p, hsa-miR-4699-3p, hsa-miR-3941,
hsa-miR-3649, hsa-miR-1910-5p, hsa-miR-877-3p, hsa-miR-5008-5p, hsa-miR-6741-3p, hsa-miR-1304-3p, hsa-miR-619-3p, hsa-miR-3927-3p, hsa-miR-6870-5p, hsa-miR-5704, hsa-miR-5694, hsa-miR-548ar-5p, hsa-miR-6783-3p, hsa-miR-5088-5p, hsa-miR-4455, hsa-miR-4500, hsa-miR-5004-3p, hsa-miR-6893-3p, hsa-miR-5699-5p, hsa-miR-4477b, hsa-miR-3942-3p, hsa-miR-648, hsa-miR-4766-5p, hsa-miR-6766-5p, hsa-miR-4734,
hsa-miR-3134, hsa-miR-4458, hsa-miR-510-3p, hsa-miR-592, hsa-miR-4699-5p, hsa-miR-609, hsa-miR-206, hsa-miR-548c-5p, hsa-miR-3915, hsa-miR-6779-3p, hsa-miR-3619-5p, hsa-miR-6796-3p, hsa-miR-3162-5p, hsa-miR-6870-3p, hsa-miR-519d-5p, hsa-miR-1228-3p, hsa-miR-6890-3p, hsa-miR-6890-5p, hsa-miR-193b-3p, hsa-miR-6806-5p, hsa-miR-3159, hsa-miR-3685, hsa-miR-4764-3p, hsa-miR-8061, hsa-miR-142-3p,
hsa-miR-15a-5p, hsa-miR-1915-3p, hsa-miR-6879-5p, hsa-miR-7107-5p, hsa-miR-8066, hsa-miR-4773, hsa-miR-6884-3p, hsa-miR-1227-3p, hsa-miR-142-5p, hsa-miR-4651, hsa-miR-122-5p, hsa-miR-146a-5p, hsa-miR-6811-5p, hsa-miR-155-3p, hsa-miR-4687-5p, hsa-miR-200a-3p, hsa-miR-6800-3p, hsa-miR-4753-3p, hsa-miR-3120-3p, hsa-miR-454-5p, hsa-miR-6722-5p, hsa-miR-6846-5p, hsa-miR-518e-5p, hsa-miR-5582-3p, hsa-miR-3064-5p,
hsa-miR-339-5p, hsa-miR-7109-5p, hsa-miR-4760-5p, hsa-miR-4747-5p, hsa-miR-622, hsa-miR-491-3p, hsa-miR-1237-3p, hsa-miR-30a-5p, hsa-miR-6515-3p, hsa-miR-6722-3p, hsa-miR-6769b-5p, hsa-miR-3191-3p, hsa-miR-10a-5p, hsa-miR-548ac, hsa-miR-4784, hsa-miR-6892-3p, hsa-miR-3529-3p, hsa-miR-3179, hsa-miR-5003-3p, hsa-miR-6791-3p, hsa-miR-873-3p, hsa-miR-328-3p, hsa-miR-4514, hsa-miR-4457, hsa-miR-215-3p,
hsa-miR-513a-5p, hsa-miR-1276, hsa-miR-1289, hsa-miR-6829-5p, hsa-miR-7153-5p, hsa-miR-450a-2-3p, hsa-miR-4777-3p, hsa-miR-25-5p, hsa-miR-1279, hsa-miR-629-5p, hsa-miR-208a-5p, hsa-miR-455-5p, hsa-miR-34c-5p, hsa-miR-6769a-5p, hsa-miR-6876-3p, hsa-miR-4735-3p, hsa-miR-216a-5p, hsa-miR-890, hsa-let-7d-5p, hsa-miR-218-5p, hsa-miR-1285-5p, hsa-miR-653-5p, hsa-miR-6732-3p, hsa-miR-548am-3p, hsa-miR-126-5p,
hsa-miR-195-5p, hsa-miR-218-2-3p, hsa-miR-495-3p, hsa-miR-34a-3p, hsa-miR-3613-5p
